ADAMTS9 (Homo sapiens): relations recorded in MSigDB transcription factor motif sets

ADAMTS9 has its expression controlled by CDC5L; DBP; E2F1; HSF1; LEF1; MAZ; MTF1; PAX4; SPZ1; STAT5A; STAT5B; TFDP1.